Transcription factor: NRL (neural retina leucine zipper)
Species: Homo sapiens
Database: ChEA3 tissue library, cervix
Content: genes co-expressed with the factor in samples of this tissue

Co-expressed genes (300):
TEKT3, HNRNPABP1, LGALS14, SNX18P14, SPTSSB, ZIC4, RBMXP2, AC126365.1, MCHR2, HAVCR1, OR7E21P, CH17-125A10.1, CCDC60, RP1-140J1.4, RAC1P4, KRTAP5-4, RP11-417N10.5, KRT8P24, SLC39A5, MYH4, MYH13, RP11-262D11.2, ATP12A, AC068044.1, KRT18P51,
HNRNPA1P43, FAM197Y2, PPIAP13, CTD-2349B8.1, NOXO1, GLYATL2, SNX18P12, SUCLG2P4, RP11-805F19.4, LRRC43, RASL10A, UGT2A1, GOLGA2P9, KNG1, EXD1, TUBA5P, AC138517.6, RGS11, DSCAM, NRROS, EEF1A1P5, PRORY, ZFP2, RP11-756P10.3, ABCC13,
WFDC11, DMGDH, NOTO, P2RX2, GPR4, RAMP3, GDF5-AS1, GFRA1, CCDC144NL, INSL3, SUN3, NBEAP1, LRRC37A5P, BDKRB1, RP11-553P9.1, RPL12P42, FAM180A, CYCSP35, CTC-429P9.4, BHMT, KRT8P18, RP11-542C16.2, TTLL10, SKA2P1, GFRAL,
PCP4, RP11-457M11.6, LLNLF-173C4.1, RELN, LAMB4, LRRTM4, PPP1R14BP2, COL28A1, RP11-153M7.3, EPHA10, PMCHL2, AIRIM, GP2, AC004076.7, TFF1, RPS11P6, CLCN3P1, AC098614.2, KRT8P11, C1orf50, TLR7, TMC1, PDE1B, HERC2P5, TMEM86A,
TBXA2R, HERC2P8, SLC30A8, SHANK2, DCC, NPM1P27, RP4-673D20.3, COL9A1, AC006486.9, FREM2, TSPAN19, CELP, NAP1L1P1, GNRHR2, GNGT1, NSG1, DNM1P46, RP11-74M13.4, AC145141.1, SNX29P2, IQCN, AL354828.2, RP11-302B13.1, RP11-231P20.6, CLUL1,
ILDR1, AC027612.3, NPAP1P2, RP11-648O15.1, CLN8, HOXC5, DYNC2LI1, SERTAD3, SMIM22, KANK3, CRB3, PTPN7, SHH, RAB36, PLEKHB1, TAF8, NLGN4Y, RNF223, FANCD2OS, SRP72P2, ZNF432, FSD1, BCAS3, DMBX1, HMGN2P3,
PPM1D, GREB1, SULT2B1, CRCP, POLN, CTB-50L17.14, LCN12, BEST3, PPM1F, LRMDA, FTH1P2, OTUD6A, AC092933.4, AC074019.2, CHRNA3, OLA1P2, POU5F1B, PLPPR3, ZNF439, SLC19A3, C10orf67, TRUB2, POLR2J4, ZNF461, IDI2,
CTC-559E9.6, PERM1, AC136289.1, GUSBP5, PADI4, GPR27, CEP112, IFT22, LANCL2, CALM2P2, BCAS1, ZNF83, ZNF540, KCNMB2, GRAMD4P3, ALDH5A1, UGT1A1, TBX2, TRIM61, KCNH6, WDR93, TBC1D22A, CPAMD8, CATSPER2, AC000089.3,
RPSAP46, ZNF726, IL17RE, RP3-499B10.3, ILKAP, CXCR5, ZNF250, RPH3A, ZNF99, RP11-274B21.12, HSPA1L, ZNF875, SLC36A2, VSIG1, C2, RNF180, C6orf141, GTF2IRD2P1, SNHG32, GRB14, RP11-229P13.2, MTCO3P12, ZNF114, RABEPK, PCDHB16,
ZNF492, NEURL3, CDC5L, SEPTIN14, PNLIPP1, CACNG4, ZNF101, MBD5, MAGEB10, PLA2G4D, ARL5C, TBC1D10B, COX18, MRO, HMGB1P39, XXBAC-BCX105G6.12, OPA3, ZNF487, CFAP299, FHIT, ZNF418, ZNF677, TARS3, RPL21P122, AC009237.8,
TRIM69, CNTNAP2, TTPAL, HID1, AC104306.1, MYL10, CYP2B6, ZNF829, CTB-134H23.3, UBE2SP2, PPP1R13B, PANO1, USP9Y, RSPH3, RIMKLA, CCDC24, SV2B, ZCWPW2, HTN1, HNRNPA1L3, ALOX12P2, ZIM3, UBAP1L, KIAA0408, C17orf67,
CIART, B3GALT1, PCSK2, C4orf36, GDPD1, LMOD3, DBNDD1, ZNF782, GATA3, SLC44A4, RP11-58E21.1, SULT2A1, SLC13A3, ZNF440, CCL16, PLEKHM1P1, ZNF552, AS3MT, CRIPTO, BCAS4, KCNK3, ZSWIM7, KCNA7, DTNA, HHLA2
